Gene list: hypoplastic ischia
Species: Homo sapiens
Database: Harmonizome dataset HPO Gene-Disease Associations
Description: Underdevelopment of the ischium, which forms the lower and back part of the hip bone. (Human Phenotype Ontology, HP_0003175)
Link: http://compbio.charite.de/hpoweb/showterm?id=HP:0003175
Set type: phenotype
Association: gene-phenotype associations by mapping disease genes to disease phenotypes
Measurement: association by data aggregation

Genes (8):
ABCC9, COL11A1, COL11A2, COL2A1, INPPL1, KAT6B, TBX15, TRIP11
